nandrolone
Homo sapiens, DrugCentral

Targets (4):
- AR (androgen receptor): agonist; mechanism of action; nuclear hormone receptor
- SLC22A1 (solute carrier family 22 member 1): pIC50 4.45; transporter
- SERPINA6 (serpin family A member 6): pKi 6.14; secreted
- SHBG (sex hormone binding globulin): pKd 6.3; secreted
